Organism: Homo sapiens
Source: DISEASES (Jensen lab), experiments channel; confidence from 1 to 5

Genes annotated directly: confidence 1, TIGA (15):
CLK2, DPM3, EFNA1, ENTREP3, FDPS, GBA1, HCN3, KRTCAP2, MTX1, MUC1, PKLR, SCAMP3, SLC50A1, THBS3, TRIM46

Term: gastric adenocarcinoma
A stomach carcinoma that derives from epithelial cells of glandular origin.
Identifier: DOID:3717
Synonyms: adenocarcinoma of stomach; cancer of stomach, adenocarcinoma; stomach adenocarcinoma
Parent terms: is a adenocarcinoma; is a stomach carcinoma
